# ZNF766 (zinc finger protein 766)

Organism: Homo sapiens
Source: ChEA3 tissue library, ovary
Content: genes co-expressed with the factor in samples of this tissue

Co-expressed genes (300):
RP11-15G8.1, ZNF670-ZNF695, AC073065.3, MTRFR, RP11-434C1.6, RP4-701O16.5, ALG11, NME7, ADCY2, SRRM4, HMGB3P22, RP11-2I17.1, RP11-346I3.2, RP11-24B13.2, GEMIN6, INCA1, KLRK1, NANOG, PSG2, AC074141.3, PRAMEF18, MOXD2P, FAAP24, MAGEB10, BRCC3P1,
HNRNPA1P28, TMEM105, CA5A, ORC4, RP11-420O16.2, GNG7, CNOT2, CCDC90B, RP1-13D10.2, RELCH, RP11-440D17.2, CNPY1, NDUFV3, RP11-334L9.1, LY9, SULT1B1, RP11-147B8.4, ATXN3, RP11-187E13.3, RP11-465I4.3, NAP1L6P, RP3-391O22.3, MORC4, AC005040.3, OR7E35P,
IGKV1D-42, IGHV1OR16-2, FAM149B1P1, GFI1B, AC005307.3, HMGB3P11, RP11-383G6.4, CTD-2593A12.3, RP11-737O24.3, RCBTB2P1, OR56A7P, LRRC69, ACTG1P23, RP11-210K20.6, MAPRE1P1, OR4A7P, TRAV10, HMGB1P17, RP11-323K10.1, CTD-2299E8.1, RP11-504E21.1, RP11-485B17.10, RP11-1003J3.1, MLECP1, RP11-345E19.2,
XRCC6P2, OR4A43P, ADAM20P3, RP11-391J13.1, THAP12P4, RP11-25J3.2, RP11-560B16.5, GALP, MAGEE2, MTATP6P4, SSR1P2, RP6-127F18.2, AL590763.5, RP11-758H6.1, IGHV3-75, TCERG1L, RPSAP68, OR4D5, HNRNPKP1, CHRM1, BRD9P1, H3P38, OR7E26P, RP11-631M21.7, ASS1P5,
SLC44A3, RP11-400G3.3, NECAP1P2, EI24P3, RP11-487I5.4, CCDC169, CTD-2315A10.2, PROX1, RP11-777B9.1, RP11-629F19.1, CCKAR, ARHGAP23P1, RP11-216N21.1, TCEAL5, KCNS2, MIPEPP1, AP001425.14, DHRS7C, RP11-212D19.5, PCDHA4, RP11-484L7.1, RP11-307A17.2, MTHFD2P7, AC241377.1, PEBP4,
TMEM45A, SAP18P3, MBL3P, OR3A3, GPM6A, MISFA, RP11-430G17.1, NHLH1, RP11-314N2.2, RP11-624D20.1, MYL6P4, DDX11L8, ACTG1P4, HTR5BP, RP11-318K12.1, GDPGP1, TRIM22, CTC-490E21.13, GXYLT1P4, API5P1, LRRC37A7P, HNRNPA1P40, RP11-608O8.2, KCNB1, SIGLEC9,
OR7A3P, FABP7, KLC4, AC000367.1, TAS2R39, HNRNPLP1, RP11-1167A19.6, RPS4XP14, ZNF273, ASB4, NOX5, GRM6, RP11-123C21.2, SNX29P2, CHRM5, RGSL1, HTN1, WDR93, RP11-794C22.2, GXYLT1P3, CFAP65, OR10J8P, ZC3H11D, SCRG1, TMEM182,
RP11-153I24.5, NPFFR1, PGBD4P2, RP11-65N13.6, MUC22, RP11-497J7.4, RP11-10O17.1, RILPL2, RP11-546B8.3, RP11-296E7.1, SPACA5, SCGB3A2, FTO, RP11-122L4.2, UBTFL8, SEPTIN12, IQUB, ARHGAP15, KCNK6, UGT1A11P, RP11-484L7.2, CROCCP3, ZNF66, GSG1, NSRP1,
MORN3, FOXN1, ZNF789, RP3-486D24.1, MKRN4P, AC007237.2, ZNF321P, CYP4F8, NIPSNAP3B, SPATA4, SMIM2, DDX11L16, OPRPN, POLR2J2, ZPR1, KPNA5, KRT16P1, SIGLECL1, OR7E59P, RBMX2P5, ZNF101, ZNF662, CSAG2, MTCO3P16, ANKRD62,
FRK, PGBD4, SRRM5, CYB5R5, RIPPLY3, TTLL2, CTB-23I7.3, ADAMTSL3, SUCLA2P2, AC063976.7, ZNF470, BNIP3P41, SLC16A10, XCR1, RPL3L, AC004980.10, TBC1D8B, AKIP1, SLC25A53, KCNJ6, AP4S1, SUMO2P1, RP11-350G24.2, DFFB, KRT18P55,
INO80C, PRELP, CLEC1B, OLA1P2, USHBP1, RPS20P4, FTHL17, OR3B1P, AGO3, DSC2, SAG, RPL36AP48, DPPA4, SLC35E3, VN1R21P, CD300E, OPHN1, HOOK3, CEP43, LRRC36, AKR1B1P7, IQCF3, RUNDC3A, ANP32BP1, GAPDHP24,
CFAP251, SLC38A6, RND1, DBIL5P2, SHOX, ELMOD3, HNRNPA1P54, ZNF566, WDPCP, GUSBP8, RP3-406C18.2, RP11-381O7.3, DMC1, APOBEC3C, LRCH3, ZNF793, KCNAB1, TCTN1, MDM4, RINL, ZNF397, TMEM212, CCDC148, ZNF726, RP11-277J24.1
